GO term: protein C inhibitor-TMPRSS11E complex
Species: Homo sapiens
Database: Gene Ontology annotations
Description: A heterodimeric protein complex that contains protein C inhibitor (SERPINA5) and transmembrane protease serine 11E (TMPRSS11E); formation of the complex inhibits the serine protease activity of transmembrane protease serine 11E.
Identifier: GO:0036025
Synonyms: PCI-TMPRSS11E complex; plasma serine protease inhibitor-TMPRSS11E complex; protein C inhibitor-transmembrane protease serine 11E complex; serpin A5-TMPRSS11E complex; SERPINA5-TMPRSS11E complex
Parent terms: is a serine protease inhibitor complex
Aspect: cellular component
Evidence codes: IDA direct assay

Genes annotated directly (1):
- SERPINA5 (serpin family A member 5): part of, IDA PMID:15328353
